Organism: Homo sapiens
Source: Enrichr library DisGeNET
Set type: genes associated with a disease
Resource: https://www.disgenet.org

Genes (13):
CCND3, LIPE, INSR, CIDEC, PPP1R3A, LPL, AKT2, PPARG, CAV1, PLIN1, LMNA, ZMPSTE24, HNF4A

Gene set: Familial Partial Lipodystrophy, Type 2
